microRNA set: Cilium Assembly
Species: Homo sapiens
Database: miEAA, miRPathDB Reactome mature

microRNAs (3):
hsa-miR-22-3p hsa-miR-200c-5p hsa-miR-550a-3p
